# divalent metal ion transport (GO:0070838)

Organism: Caenorhabditis elegans
Source: WormEnrichr library GO Biological Process AutoRIF
Set type: genes linked to the term through PubMed papers that mention both

Genes (9):
- skn-1 (BZIP domain-containing protein;Protein skinhead-1)
- smf-1 (NRAMP-like transporter smf-1)
- mec-2 (Band 7 domain-containing protein;Mechanosensory protein 2)
- mec-4 (Degenerin mec-4)
- mec-10 (Degenerin mec-10)
- mec-6 (Mechanosensory abnormality protein 6)
- stl-1 (Stomatin-like protein stl-1)
- smf-3 (NRAMP-like transporter smf-3)
- smf-2 (NRAMP-like transporter smf-2)
